# cellular protein modification process (GO:0006464)

Organism: Caenorhabditis elegans
Source: WormEnrichr library Coexpression Predicted GO Biological Process 2018
Set type: genes predicted for the term from their co-expression with genes already linked to it

Genes (164):
aat-3, abts-3, acr-5, aex-3, apa-2, aptf-1, ast-1, B0198.3, bbs-8, bug-1, cam-1, camt-1, cbp-1, cdh-3, ceh-31, ceh-44, ceh-6, cfi-1, cgef-1, che-11, che-12, che-2, che-3, ckk-1, ckr-2,
cls-3, cnt-2, coh-1, cpna-5, daf-1, daf-19, daf-2, daf-3, daf-4, daf-5, dep-1, dgk-1, dma-1, dop-5, dyf-1, dyf-2, ebax-1, egl-10, egl-19, egl-2, egl-27, egl-30, exc-5, exc-7, F10E7.9,
F47G4.4, fmi-1, frm-3, gap-2, gbb-1, gcy-22, gcy-8, glc-3, gpa-7, gpcp-1, grk-2, hda-4, hif-1, hlb-1, ikb-1, inpp-1, jac-1, jnk-1, klc-2, lad-2, ldb-1, let-526, lgc-39, lim-4, lin-14,
lin-17, lin-59, lrch-1, lrk-1, lrp-2, M03C11.1, madd-2, madd-4, magi-1, mapk-15, marc-5, mgl-3, mks-3, mml-1, mnk-1, mtm-3, myrf-2, nca-2, olrn-1, osm-1, osm-12, osm-3, pac-1, pde-3, pkn-1,
plc-1, plx-1, plx-2, ptp-3, qui-1, rbc-1, rbf-1, rgs-1, ric-19, rin-1, rpm-1, sax-3, sax-7, sea-2, ser-3, set-16, slo-1, sma-9, snf-1, snx-27, sor-1, spc-1, sulp-1, sup-37, syd-1,
syd-2, syg-1, tbc-11, tbc-8, ten-1, toca-1, tol-1, trk-1, ttx-1, unc-10, unc-103, unc-104, unc-13, unc-14, unc-16, unc-18, unc-2, unc-26, unc-3, unc-31, unc-33, unc-36, unc-41, unc-44, unc-5,
unc-53, unc-70, unc-73, unc-79, unc-80, unc-86, vab-1, vab-3, vps-50, xbx-1, zag-1, zfh-2, zfp-1, zoo-1
